OR5C1 (Homo sapiens): relations recorded in curated interaction databases

OR5C1 interacts with BLK (BioGRID) [PMID 33961781]; CCPG1 (BioGRID) [PMID 33961781]; FAM81A (BioGRID) [PMID 33961781]; OR52B2 (BioGRID) [PMID 33961781]; PTX3 (BioGRID) [PMID 33961781].